Transcription factor: THAP1 (THAP domain containing 1)
Species: Homo sapiens
Database: ChEA3, Enrichr query co-occurrence library
Content: the 300 genes that most often appear with the factor in gene lists submitted for enrichment analysis

Co-occurring genes (297):
NCOA3 EGR1 BHLHE40 POLR1B JUN MYC SRCAP FOS FEM1C MAX MRPS7 CREB1 FOSL2 POLR1G KLF6 KLF10 YWHAZ GTF2B NR3C1 DUSP6 HSPA8 EPRS1 LRIG1 GADD45A CDC5L
JUNB EP300 PDPK1 ETS1 AURKB RUNX1 TBL1XR1 HNRNPU ATF3 KLF4 YY1 COLEC11 PMAIP1 PPP1R15B MBNL1 SP1 NFYA CELSR1 SMAD2 HOOK2 SRSF10 CCN1 BTG1 CCNT2 MRPS12
IRF2BP2 CTDSP2 DDR2 CEBPD E2F3 FANCA TRAF3 GDNF SRSF1 FOXP1 CISD2 SMAD7 PRNP ID2 PTEN ZZZ3 JARID2 HHAT CUL3 B3GNT2 ZFP36L2 STAT1 CITED2 HIF1A GATD3
SP3 BMAL1 OSER1 HMGB1 MXI1 CDKN1A LCOR GDF15 NR2F2 TRIB1 HSPA13 VEGFA DHX15 NR4A2 PIGU MCL1 SERBP1 SMARCA5 MAT2A MAFF SRSF7 ITM2C PXDN HNRNPK ARRDC3
TCF7L2 SIRT1 BCL6 DDIT4 SERPINB8 FOXO3 CSNK1A1 CEBPZ SMAD3 NFYB KLF5 BRIP1 VSIG2 TCF12 HOOK1 SCAMP1 NFIL3 RAD21 PTP4A1 NFIB PIK3R1 MAPK1 EFNA2 RND3 SRP9
NFKB1 PKN1 SMIM29 DUSP12 BTG2 SLC38A2 GADD45B CEBPB RAN DNAJB9 MATR3 RBBP4 REST GPBP1 NFE2L2 TXNIP PITRM1 DNAJB4 PRKCSH IRS2 SOCS2 MDM2 MTF2 WEE1 SPRY2
JUND STAT3 ZNHIT6 CDK6 MTHFD2 PPM1D TSC22D1 CTCF UBE2D3 DHX8 RYBP SGK1 WDR33 HNRNPA2B1 NFIC GNPDA1 ARF4 NRIP1 ETF1 RGS2 ZBTB10 ITGB1 MELTF CLIC4 MNT
ZEB1 MRTFA CHEK2 DNAJB6 STAG2 IRF1 SMAD4 IPO7 DUSP4 BCLAF1 ARID5B PHLDA1 CYRIB TGIF1 RAP2B CHORDC1 MTDH POLR2D SHOC2 MXD1 DNAJB1 SYNCRIP DDX3X EIF5 PHAX
CACYBP SET ZFHX3 H3-3B PBX3 EZH2 ESR1 HSPA4 TNPO1 CREM NRAS CHD7 CLOCK MAP3K1 GABPA CXCR4 CHD9 MAPK6 CDK1 NOCT CDKN1B RAP1B EIF1 WTAP PURA
PPP1R15A JAG1 PLEKHF2 DNAJA1 NFE2L1 SOX4 HSPA5 CNBP CPEB4 GTPBP4 HSP90AA1 ATF4 ELF2 UBC PRDM1 TMPO UBTF IFRD1 SRF FOXN2 ID3 EFNB2 SUMO2 SRSF3 MCM2
NFAT5 POPDC1 DDIT3 DR1 WDR75 PTGS2 KPNA2 NR4A1 DNPEP ZFP36 HOOK3 TGFBR2 DDX17 ETS2 TFAM ZBTB2 PTPN1 KRR1 MYLIP ST8SIA4 HDAC4 E2F1 EIF4G2 RREB1 NUP153
HSPA9 PTBP1 SPRED2 MEIS2 MAFB HEY1 FBXW7 TOPORS CCND1 RBPJ ARL4A PGF AZIN1 NAP1L1 CDC73 THBS1 PPP1CB PCBP1 ADM CBFB TNRC6B CDC42EP3
